Transcription factor: CIC (capicua transcriptional repressor)
Species: Homo sapiens
Database: ChEA3 tissue library, pancreas
Content: genes co-expressed with the factor in samples of this tissue

Co-expressed genes (300):
ZNF865, PRR12, SCAF1, RAI1, FBRS, WDR24, ZNF213, AHDC1, STRN4, RFX1, TBC1D10B, ERF, CASKIN2, PLXNB2, PLEKHH3, NCOR2, CTBP1, ZNF316, PACS2, INTS1, RP11-1212A22.1, REXO1, PTPN23, NUMA1, LMF2,
TMEM184B, PIGQ, ZNF598, RNF31, POLRMT, CNOT12, BCAR1, AGAP3, ATN1, CLCN7, AP2A1, DENND4B, SKI, PKD1P6, MED15, KMT2B, PKD1P1, SETD1A, SIX5, INPP5E, PIP5K1C, PKD1, PPP6R1, CEP170B, BICRA,
SCRIB, HGS, MNT, DVL1, PPAN-P2RY11, AGRN, PGAP6, WIZ, MED25, GLIS2, SLC26A1, ANAPC2, AXIN1, MAP3K11, NDOR1, ZNF646, ABCA2, XAB2, FZR1, SLC2A4RG, CSNK1G2, FLYWCH1, SBNO2, SBF1, DMWD,
ATXN2L, WDR81, ATP13A1, SH3GL1, ZBTB7B, PPP1R12C, ZNF574, LRRC14, DGKQ, RP11-958N24.1, AP3D1, ZDHHC8, CHERP, FBXL19, CAPN10, BRF1, SUN2, TMEM129, LZTS2, MAP1S, ZNF282, PFKL, TAOK2, PML, MGRN1,
MAU2, BRAT1, MLLT1, CARD10, MBD3, BTBD2, PITPNM1, CACTIN, HSF1, SNAPC4, ATG2A, ZNF628, FIZ1, CCDC9, PKN1, ARHGAP39, ZNF579, MTA1, INPPL1, ZNF687, CAPN15, MED24, LAMA5, TSC2, NIBAN2,
NR1H2, GRK2, MAP7D1, RAB11FIP3, TESK1, NAA60, TNRC18, EVI5L, RAB40C, RNPEPL1, RHOT2, RFNG, PPP1R37, WDR90, RAVER1, NELFB, USP20, RAB43, FAAP100, SF3A2, LRFN4, ZNF205, TRABD, RXRA, MARK2,
TMEM259, ZNF219, OGFR, LDB1, NOTCH1, E4F1, MAP2K7, ACAP3, ZNF335, ARHGEF17, GPC1, GAA, EDC4, NCKAP5L, AP5B1, LZTR1, CDC42BPG, DGKZ, SACK1H, PHRF1, CUEDC1, EME2, TRAPPC14, ATG9A, ZNF512B,
SLC39A13, SETD1B, UBALD1, NEURL4, TNK2, ARHGAP33, FBRSL1, EGLN2, DUS1L, DVL3, DHX34, RUSF1, MVP, TRAF7, CTDSP1, ZMIZ2, GNA11, TBC1D9B, SSH3, CRAMP1, TEPSIN, ANKRD9, LTBP4, TUBGCP6, COQ8B,
ATP13A2, ABHD17A, MED16, ZGPAT, PPP1R26, MEGF8, FBXW5, EML3, SH2B1, FKBP8, MTSS2, FASTK, SCAMP4, FHIP2B, KIFC3, AKAP17A, OSBPL5, MIGA2, XYLT2, SRCAP, MAN2B2, HDAC7, TRIOBP, ITPR3, PIEZO1,
NUMBL, MINK1, RARA, SGSH, ALG12, TRIM11, TBC1D17, SGSM2, PLEC, ALDH16A1, SLC38A10, PKP3, ZSWIM8, SLC4A2, SYMPK, DOT1L, ZNF768, JUP, CDIPT, XRCC3, CSNK1D, CLASRP, GHDC, KLHL26, TRMT2A,
CENPB, ZNF358, SYVN1, EPN1, SAMD1, TRIM8, REPIN1, LAMB2, UPF1, ZYX, HDAC10, SLC12A4, SAMD10, CRTC2, MIB2, ZSWIM9, SREBF1, PLXNA3, TMEM250, MIDN, PRKD2, MIER2, MAPK8IP3, DAGLA, AKT1,
NCLN, C1orf159, SH3GLB2, TELO2, SIN3B, KLHL17, KLC2, ARHGEF16, MAN2C1, INF2, SLC75A1, NRBP2, PPIL2, UCKL1, RNF40, SELENOO, DDX51, ULK1, PCED1A, DOCK6, ARHGDIA, INTS11, RP11-274B21.4, PNPLA6, MROH1
